Bromodomain containing (BRD)
Homo sapiens, HGNC gene groups

A bromodomain is an approximately 110 amino acid protein domain that recognizes acetylated lysine residues, such as those on the N-terminal tails of histones. Bromodomains, as the “readers” of lysine acetylation, are responsible in transducing the signal carried by acetylated lysine residues and translating it into various normal or abnormal phenotypes. Their affinity is higher for regions where multiple acetylation sites exist in proximity. This recognition is often a prerequisite for protein-histone association and chromatin remodeling. The domain itself adopts an all-α protein fold, a bundle of four alpha helices each separated by loop regions of variable lengths that form a hydrophobic pocket that recognizes the acetyl lysine. References: PMID:22464331.

Identifier: HGNC group 1232
Child terms with annotated genes: Bromodomain and WD repeat domain containing (3)

Members (40):
- PBRM1 (polybromo 1)
- ATAD2 (ATPase family AAA domain containing 2)
- ASH1L (ASH1 like histone lysine methyltransferase)
- SMARCA4 (SWI/SNF related BAF chromatin remodeling complex subunit ATPase 4)
- ATAD2B (ATPase family AAA domain containing 2B)
- SP100 (SP100 nuclear body protein)
- BAZ2A (bromodomain adjacent to zinc finger domain 2A)
- BRPF1 (bromodomain and PHD finger containing 1)
- BRD8 (bromodomain containing 8)
- SP140L (SP140 like nuclear body protein)
- TAF1L (TATA-box binding protein associated factor 1 like)
- SP140 (SP140 nuclear body protein)
- BAZ2B (bromodomain adjacent to zinc finger domain 2B)
- EP300 (EP300 lysine acetyltransferase)
- SMARCA2 (SWI/SNF related BAF chromatin remodeling complex subunit ATPase 2)
- BRD7 (bromodomain containing 7)
- CECR2 (CECR2 histone acetyl-lysine reader)
- ZMYND8 (zinc finger MYND-type containing 8)
- BRD3 (bromodomain containing 3)
- BAZ1B (bromodomain adjacent to zinc finger domain 1B)
- TRIM33 (tripartite motif containing 33)
- SP110 (SP110 nuclear body protein)
- KAT2A (lysine acetyltransferase 2A)
- BRPF3 (bromodomain and PHD finger containing 3)
- KAT2B (lysine acetyltransferase 2B)
- BRD2 (bromodomain containing 2)
- BPTF (bromodomain PHD finger transcription factor)
- BRD1 (bromodomain containing 1)
- BRD9 (bromodomain containing 9)
- BRD10 (bromodomain containing 10)
- BRD4 (bromodomain containing 4)
- TAF1 (TATA-box binding protein associated factor 1)
- TRIM66 (tripartite motif containing 66)
- KMT2A (lysine methyltransferase 2A)
- BRDT (bromodomain testis associated)
- TRIM24 (tripartite motif containing 24)
- TRIM28 (tripartite motif containing 28)
- CREBBP (CREB binding lysine acetyltransferase)
- ZMYND11 (zinc finger MYND-type containing 11)
- BAZ1A (bromodomain adjacent to zinc finger domain 1A)

Further genes annotated to more specific terms (3):
- BRWD1 (bromodomain and WD repeat domain containing 1)
- BRWD3 (bromodomain and WD repeat domain containing 3)
- PHIP (PHIP subunit of CUL4-Ring ligase complex)
